Gene set: RNAi effector complex
Species: Homo sapiens
Database: Enrichr library Jensen COMPARTMENTS
Set type: proteins located in a subcellular compartment
Resource: http://compartments.jensenlab.org/

Genes (10):
DDX6, EIF4E, DICER1, DCP2, AGO2, AGO3, LIMD1, AGO1, AGO4, TARBP2
